Gene list: decreased marginal zone b cell number
Species: Mus musculus (genes given as human orthologs)
Database: Harmonizome dataset MPO Gene-Phenotype Associations
Description: reduced number of CD23-negative, CD21-positive B cells of the marginal zone of the spleen expressing a B cell receptor usually reactive to bacterial cell wall components or senescent self components such as oxidized-LDL (Mammalian Phenotype Ontology, MP_0008182)
Link: http://www.informatics.jax.org/searches/Phat.cgi?id=MP:0008182
Set type: phenotype
Association: gene-phenotype associations from phenotyping studies of knockout mice
Measurement: association by various assays depending on phenotype

Genes (52):
- ACKR3 (atypical chemokine receptor 3)
- APOE (apolipoprotein E)
- ARHGEF1 (Rho guanine nucleotide exchange factor 1)
- ARID3A (AT-rich interaction domain 3A)
- BACH2 (BACH transcriptional regulator 2)
- BCL10 (BCL10 immune signaling adaptor)
- BLNK (B cell linker)
- CD22 (CD22 molecule)
- CD79A (CD79a molecule)
- CDH17 (cadherin 17)
- DOCK2 (dedicator of cytokinesis 2)
- DOCK8 (dedicator of cytokinesis 8)
- DTX1 (deltex E3 ubiquitin ligase 1)
- FAS (Fas cell surface death receptor)
- FCMR (Fc mu receptor)
- GIT2 (GIT ArfGAP 2)
- HAX1 (HCLS1 associated protein X-1)
- IGHM (immunoglobulin heavy constant mu)
- IKZF3 (IKAROS family zinc finger 3)
- LTA (lymphotoxin alpha)
- LTBR (lymphotoxin beta receptor)
- LYN (LYN proto-oncogene, Src family tyrosine kinase)
- MAML1 (mastermind like transcriptional coactivator 1)
- MTOR (mechanistic target of rapamycin kinase)
- NEDD9 (neural precursor cell expressed, developmentally down-regulated 9)
- NFKB1 (nuclear factor kappa B subunit 1)
- NFKB2 (nuclear factor kappa B subunit 2)
- NFKBIA (NFKB inhibitor alpha)
- NFKBID (NFKB inhibitor delta)
- NKX2-3 (NK2 homeobox 3)
- NOTCH2 (notch receptor 2)
- NPY1R (neuropeptide Y receptor Y1)
- PARP14 (poly(ADP-ribose) polymerase family member 14)
- PIK3CD (phosphatidylinositol-4,5-bisphosphate 3-kinase catalytic subunit delta)
- PNP (purine nucleoside phosphorylase)
- PTPN2 (protein tyrosine phosphatase non-receptor type 2)
- RELA (RELA proto-oncogene, NF-kB subunit)
- RRAS2 (RAS related 2)
- SASH3 (SAM and SH3 domain containing 3)
- SFN (stratifin)
- SH2D3C (SH2 domain containing 3C)
- SIAE (sialic acid acetylesterase)
- SPPL2A (signal peptide peptidase like 2A)
- ST6GAL1 (ST6 beta-galactoside alpha-2,6-sialyltransferase 1)
- STK4 (serine/threonine kinase 4)
- SYK (spleen associated tyrosine kinase)
- TLR8 (toll like receptor 8)
- TNFRSF13C (TNF receptor superfamily member 13C)
- TNFSF13B (TNF superfamily member 13b)
- UNC93B1 (unc-93B1 regulator of TLR signaling)
- WAS (WASP actin nucleation promoting factor)
- ZEB1 (zinc finger E-box binding homeobox 1)
